# ML008 Analog

Organism: Homo sapiens
Source: Probes & Drugs

Targets (7):
- HSD17B10 (hydroxysteroid 17-beta dehydrogenase 10): biochemical pActivity 4.7
- PTPN11 (protein tyrosine phosphatase non-receptor type 11): biochemical pActivity 5.25
- NPC1 (NPC intracellular cholesterol transporter 1): biochemical pActivity 5.55
- FBXO3 (F-box protein 3): biochemical pActivity 4.45
- KMT2A (lysine methyltransferase 2A): biochemical pActivity 5.5
- MEN1 (menin 1): biochemical pActivity 5.5
- RAB9A (RAB9A, member RAS oncogene family): biochemical pActivity 5.35
